Organism: Candidozyma auris
Source: Gene Ontology annotations
Aspect: cellular component
Evidence codes: IEA electronic annotation

Genes annotated directly (1):
- B9J08_001138: part of, IEA

GO term: Tor2-Mei2-Ste11 complex
A protein complex that contains the transcription factor Ste11 and the RNA binding protein Mei2; involved in regulation of conjugation in fission yeast.
Identifier: GO:0034064
Parent terms: is a nuclear protein-containing complex
